Organism: Canis lupus familiaris
Source: Gene Ontology annotations
Aspect: biological process
Evidence codes: IBA biological aspect of ancestor; IEA electronic annotation; ISS sequence or structural similarity

Genes annotated directly (3):
- PRKACA (protein kinase cAMP-activated catalytic subunit alpha): involved in, IEA; ISS
- NLK (nemo like kinase): involved in, ISS; IEA
- VHL (von Hippel-Lindau tumor suppressor): involved in, ISS

Genes annotated directly: involved in, IEA (19):
- PSENEN (presenilin enhancer, gamma-secretase subunit)
- SESN1 (sestrin 1)
- PELI1 (pellino E3 ubiquitin protein ligase 1)
- UBE2D1 (ubiquitin conjugating enzyme E2 D1)
- SAR1A (secretion associated Ras related GTPase 1A)
- NPC1 (NPC intracellular cholesterol transporter 1)
- SAR1B (secretion associated Ras related GTPase 1B)
- SAMTOR (S-adenosylmethionine sensor upstream of mTORC1)
- YWHAG (tyrosine 3-monooxygenase/tryptophan 5-monooxygenase activation protein gamma)
- PRKAA1 (protein kinase AMP-activated catalytic subunit alpha 1)
- STK11 (serine/threonine kinase 11)
- GABARAP (GABA type A receptor-associated protein)
- NPRL3 (NPR3 like, GATOR1 complex subunit)
- OTUD7B (OTU deubiquitinase 7B)
- UBE3A (ubiquitin protein ligase E3A)
- TBC1D7 (TBC1 domain family member 7)
- TSC1 (TSC complex subunit 1)
- LOC119877539 (ubiquitin-conjugating enzyme E2 N)
- CASTOR2 (cytosolic arginine sensor for mTORC1 subunit 2)

Genes annotated directly: involved in, IBA; IEA (12):
PRKAA2, SESN3, NPRL2, KPTN, TSC2, SESN2, SZT2, KICS2, DEPDC5, ITFG2, ATM, CASTOR1

GO term: negative regulation of TORC1 signaling
Any process that stops, prevents or reduces the frequency, rate or extent of TORC1 signaling.
Identifier: GO:1904262
Synonyms: down regulation of TORC1 signal transduction; down regulation of TORC1 signaling; down-regulation of TORC1 signal transduction; down-regulation of TORC1 signaling; downregulation of TORC1 signal transduction; downregulation of TORC1 signaling
Parent terms: is a negative regulation of TOR signaling; is a regulation of TORC1 signaling
Regulates: negatively regulates TORC1 signaling
